microRNA set: GO0006275 regulation of dna replication
Species: Homo sapiens
Database: miEAA, miRWalk GO mature

microRNAs (36):
- hsa-let-7e-5p
- hsa-miR-1-3p
- hsa-miR-103a-3p
- hsa-miR-106a-5p
- hsa-miR-10b-5p
- hsa-miR-124-3p
- hsa-miR-125b-5p
- hsa-miR-128-3p
- hsa-miR-155-5p
- hsa-miR-16-5p
- hsa-miR-17-5p
- hsa-miR-18a-5p
- hsa-miR-192-5p
- hsa-miR-193b-3p
- hsa-miR-196a-5p
- hsa-miR-197-3p
- hsa-miR-20a-5p
- hsa-miR-222-3p
- hsa-miR-23b-3p
- hsa-miR-24-3p
- hsa-miR-26b-5p
- hsa-miR-27b-3p
- hsa-miR-302d-3p
- hsa-miR-30a-5p
- hsa-miR-320b
- hsa-miR-340-3p
- hsa-miR-340-5p
- hsa-miR-361-5p
- hsa-miR-375-3p
- hsa-miR-376a-3p
- hsa-miR-505-5p
- hsa-miR-520h
- hsa-miR-615-3p
- hsa-miR-885-5p
- hsa-miR-92a-3p
- hsa-miR-941
